short-chain 2-methyl fatty acyl-CoA dehydrogenase activity
Rattus norvegicus, Gene Ontology annotations

Catalysis of the reaction: Catalysis of the reaction: a short-chain 2-methyl fatty acyl-CoA + H+ + oxidized [electron-transfer flavoprotein] = a short-chain (2E)-2-methyl-2-enoyl-CoA + reduced [electron-transfer flavoprotein].

Identifier: GO:0003853
Parent terms: is a short-chain fatty acyl-CoA dehydrogenase activity
Aspect: molecular function
Evidence codes: IEA electronic annotation; ISO sequence orthology; ISS sequence or structural similarity

Genes annotated directly (2):
- Acad8 (acyl-CoA dehydrogenase family, member 8): enables, IEA; ISO
- Acadsb (acyl-CoA dehydrogenase, short/branched chain): enables, IEA; ISS; ISO
